# methylumbelliferyl-acetate deacetylase activity

Organism: Mus musculus
Source: Gene Ontology annotations
Aspect: molecular function
Evidence codes: ISO sequence orthology

Catalysis of the reaction: 4-methylumbelliferyl acetate + H2O = 4-methylumbelliferone + acetate + H+.

Genes annotated directly: enables, ISO (15):
Ces1a, Ces1b, Ces1c, Ces1d, Ces1e, Ces1f, Ces1g, Ces1h, Ces2a, Ces2b, Ces2c, Ces2e, Ces2f, Ces2g, Ces2h

Identifier: GO:0047374
Parent terms: is a deacetylase activity; is a carboxylic ester hydrolase activity
